Organism: Homo sapiens
Source: miEAA, miRPathDB Reactome mature

microRNAs (31):
hsa-miR-4507, hsa-miR-1306-3p, hsa-miR-92a-3p, hsa-miR-6756-5p, hsa-miR-3940-5p, hsa-miR-100-5p, hsa-miR-629-5p, hsa-miR-363-5p, hsa-miR-4483, hsa-miR-6822-3p, hsa-miR-138-5p, hsa-miR-4766-5p, hsa-miR-615-3p, hsa-miR-6745, hsa-miR-652-3p, hsa-miR-98-5p, hsa-miR-8057, hsa-miR-6802-5p, hsa-miR-4304, hsa-miR-6748-5p, hsa-miR-1276, hsa-miR-34a-5p, hsa-miR-760, hsa-miR-1293, hsa-miR-146a-3p,
hsa-miR-6839-3p, hsa-miR-5004-3p, hsa-miR-6766-5p, hsa-miR-5693, hsa-miR-6759-5p, hsa-miR-126-3p

microRNA set: Negative epigenetic regulation of rRNA expression
